# Glycolysis

Organism: Rattus norvegicus
Source: PANTHER Pathway, Enrichment Map gene sets
Note: members projected from human orthologs

Genes (13):
Aldoa Bpgm Eno1 Eno2 Gpi Hk2 Pfkl Pfkm Pgam2 Pgk1 Pklr Pkm Tpi1l2

Identifier: P00024
